Aplastic zygomatic arch
Homo sapiens, Human Phenotype Ontology gene annotations

Developmental defect characterized by the absence of the zygomatic arch.

Identifier: HP:0034260
Parent terms: is a Abnormal zygomatic arch morphology

Genes with this phenotype in their diseases (2):
- POLR1A (RNA polymerase I subunit A): acrofacial dysostosis Cincinnati type (OMIM:616462, 1/3)
- TWIST2 (twist family bHLH transcription factor 2): ablepharon macrostomia syndrome (OMIM:200110, 2/10)
